GO term: T cell mediated cytotoxicity
Species: Xenopus tropicalis
Database: Gene Ontology annotations
Description: The directed killing of a target cell by a T cell through the release of granules containing cytotoxic mediators or through the engagement of death receptors.
Identifier: GO:0001913
Synonyms: T cell mediated apoptosis; T cell mediated cell death; T cell mediated cell killing; T lymphocyte mediated cytotoxicity; T-cell mediated apoptosis; T-cell mediated cell death
Parent terms: is a leukocyte mediated cytotoxicity; is a T cell mediated immunity
Aspect: biological process
Evidence codes: IBA biological aspect of ancestor

Genes annotated directly: involved in, IBA (6):
LOC100492973, LOC100489487, prf1, LOC100493140, LOC100493300, LOC101732506
